# acetylcholine-gated channel complex (GO:0005892)

Organism: Homo sapiens
Source: miEAA, GO Annotations indirect mature

microRNAs (88):
- hsa-miR-10a-5p
- hsa-miR-1182
- hsa-miR-1228-3p
- hsa-miR-1233-3p
- hsa-miR-129-5p
- hsa-miR-1291
- hsa-miR-1303
- hsa-miR-1304-3p
- hsa-miR-132-3p
- hsa-miR-141-5p
- hsa-miR-148a-3p
- hsa-miR-148b-3p
- hsa-miR-152-3p
- hsa-miR-181a-5p
- hsa-miR-1825
- hsa-miR-199a-5p
- hsa-miR-199b-5p
- hsa-miR-21-5p
- hsa-miR-2115-5p
- hsa-miR-216b-3p
- hsa-miR-30c-1-3p
- hsa-miR-30c-2-3p
- hsa-miR-3149
- hsa-miR-3171
- hsa-miR-3192-5p
- hsa-miR-329-3p
- hsa-miR-335-5p
- hsa-miR-362-3p
- hsa-miR-3663-5p
- hsa-miR-3668
- hsa-miR-3925-3p
- hsa-miR-3941
- hsa-miR-4270
- hsa-miR-4292
- hsa-miR-4423-5p
- hsa-miR-4441
- hsa-miR-4486
- hsa-miR-4521
- hsa-miR-4524a-3p
- hsa-miR-4524b-3p
- hsa-miR-4639-3p
- hsa-miR-4649-5p
- hsa-miR-466
- hsa-miR-4672
- hsa-miR-4687-5p
- hsa-miR-4691-5p
- hsa-miR-4701-5p
- hsa-miR-4732-5p
- hsa-miR-4735-5p
- hsa-miR-4775
- hsa-miR-4781-3p
- hsa-miR-4794
- hsa-miR-508-5p
- hsa-miR-514b-5p
- hsa-miR-590-3p
- hsa-miR-603
- hsa-miR-6131
- hsa-miR-615-3p
- hsa-miR-6501-5p
- hsa-miR-6512-3p
- hsa-miR-661
- hsa-miR-664a-5p
- hsa-miR-6720-5p
- hsa-miR-6729-5p
- hsa-miR-6731-5p
- hsa-miR-6749-3p
- hsa-miR-6754-5p
- hsa-miR-6765-3p
- hsa-miR-6775-3p
- hsa-miR-6788-5p
- hsa-miR-6791-5p
- hsa-miR-6792-3p
- hsa-miR-6794-3p
- hsa-miR-6827-5p
- hsa-miR-6843-3p
- hsa-miR-6848-3p
- hsa-miR-6849-3p
- hsa-miR-6873-5p
- hsa-miR-6878-5p
- hsa-miR-7-5p
- hsa-miR-744-3p
- hsa-miR-759
- hsa-miR-766-3p
- hsa-miR-7703
- hsa-miR-8085
- hsa-miR-8485
- hsa-miR-939-3p
- hsa-miR-98-5p
